CENPB bd sub
Homo sapiens, Enrichr library Pfam InterPro Domains

Set type: genes whose proteins contain a domain or belong to a family
Resource: ftp://ftp.ebi.ac.uk/pub/databases/interpro/

Genes (11):
TIGD4, TIGD3, CENPB, IPR015175, TIGD1, POGK, JRKL, TIGD2, TIGD6, POGZ, TIGD7
